Gene set: fatty-acyl-CoA biosynthetic process
Species: Homo sapiens
Database: Harmonizome dataset GO Biological Process Annotations 2025
Description: The chemical reactions and pathways resulting in the formation of a fatty-acyl-CoA, any derivative of coenzyme A in which the sulfhydryl group is in thiolester linkage with a fatty-acyl group. (Gene Ontology, GO_0046949)
Link: http://amigo.geneontology.org/amigo/term/GO:0046949
Set type: biological process
Association: gene-biological process associations from curated gene annotations
Measurement: association by literature curation

Genes (27):
- ACACA (acetyl-CoA carboxylase alpha)
- ACSBG1 (acyl-CoA synthetase bubblegum family member 1)
- ACSBG2 (acyl-CoA synthetase bubblegum family member 2)
- ACSF3 (acyl-CoA synthetase family member 3)
- ACSL1 (acyl-CoA synthetase long chain family member 1)
- ACSL3 (acyl-CoA synthetase long chain family member 3)
- ACSL4 (acyl-CoA synthetase long chain family member 4)
- ACSL5 (acyl-CoA synthetase long chain family member 5)
- ACSL6 (acyl-CoA synthetase long chain family member 6)
- CBR4 (carbonyl reductase 4)
- ELOVL1 (ELOVL fatty acid elongase 1)
- ELOVL2 (ELOVL fatty acid elongase 2)
- ELOVL3 (ELOVL fatty acid elongase 3)
- ELOVL5 (ELOVL fatty acid elongase 5)
- ELOVL6 (ELOVL fatty acid elongase 6)
- ELOVL7 (ELOVL fatty acid elongase 7)
- FASN (fatty acid synthase)
- GCDH (glutaryl-CoA dehydrogenase)
- HACD1 (3-hydroxyacyl-CoA dehydratase 1)
- HACD2 (3-hydroxyacyl-CoA dehydratase 2)
- HSD17B12 (hydroxysteroid 17-beta dehydrogenase 12)
- HTD2 (hydroxyacyl-thioester dehydratase type 2)
- PPT1 (palmitoyl-protein thioesterase 1)
- PPT2 (palmitoyl-protein thioesterase 2)
- SLC27A2 (solute carrier family 27 member 2)
- SOAT1 (sterol O-acyltransferase 1)
- TECR (trans-2,3-enoyl-CoA reductase)
